regulation of monoatomic ion transport
Mus musculus, Gene Ontology annotations

Any process that modulates the frequency, rate or extent of the directed movement of charged atoms or small charged molecules into, out of or within a cell, or between cells, by means of some agent such as a transporter or pore.

Identifier: GO:0043269
Parent terms: is a regulation of transport
Regulates: regulates monoatomic ion transport
Child terms with annotated genes: regulation of metal ion transport (429); regulation of serotonin secretion (11); regulation of monoatomic ion transmembrane transport (360); positive regulation of monoatomic ion transport (256); negative regulation of monoatomic ion transport (144); regulation of monoatomic anion transport (22)
Aspect: biological process
Further genes annotated only to more specific terms: 524
Evidence codes: IEA electronic annotation; ISO sequence orthology; ISS sequence or structural similarity

Genes annotated directly (3):
- Cldn10 (claudin 10): involved in, ISS; IEA; ISO
- Drd1 (dopamine receptor D1): involved in, ISO
- Fxyd7 (FXYD domain-containing ion transport regulator 7): involved in, IEA; ISO

Genes annotated directly: involved in, IEA (6):
- Fxyd1 (FXYD domain-containing ion transport regulator 1)
- Fxyd2 (FXYD domain-containing ion transport regulator 2)
- Fxyd3 (FXYD domain-containing ion transport regulator 3)
- Fxyd4 (FXYD domain-containing ion transport regulator 4)
- Fxyd5 (FXYD domain-containing ion transport regulator 5)
- Fxyd6 (FXYD domain-containing ion transport regulator 6)
